# Elevated urinary phosphohydroxylysine level

Organism: Homo sapiens
Source: Human Phenotype Ontology gene annotations

The amount of phosphohydroxylysine in the urine, normalized for urine concentration, is above the upper limit of normal.

Genes with this phenotype in their diseases (1):
- PHYKPL (5-phosphohydroxy-L-lysine phospho-lyase): phosphohydroxylysinuria (OMIM:615011, 3/3)

Identifier: HP:6000806
Parent terms: is a Increased urinary non-proteinogenic amino acid level
